Organism: Gallus gallus
Source: Gene Ontology annotations
Aspect: biological process
Evidence codes: IBA biological aspect of ancestor; IEA electronic annotation; ISS sequence or structural similarity

Genes annotated directly (7):
- AP4M1 (adaptor-related protein complex 4, mu 1 subunit): involved in, IBA; IEA
- HAP1 (huntingtin associated protein 1): involved in, IBA
- HPS4 (HPS4, biogenesis of lysosomal organelles complex 3 subunit 2): involved in, IBA; IEA
- LAMP2 (lysosomal associated membrane protein 2): involved in, IEA; ISS
- SORL1 (sortilin related receptor 1): involved in, IEA; ISS
- TRAK1 (trafficking kinesin protein 1): involved in, IBA
- TRAK2 (trafficking kinesin protein 2): involved in, IBA

Genes annotated directly: involved in, IEA (5):
- AP1S3 (adaptor related protein complex 1 sigma 3 subunit)
- TOMM20 (translocase of outer mitochondrial membrane 20)
- SEC61G (Sec61 translocon gamma subunit)
- CACNG3 (calcium voltage-gated channel auxiliary subunit gamma 3)
- AP4B1 (adaptor related protein complex 4 beta 1 subunit)

Further genes annotated to more specific terms (85):
A0A8V1A741 ANKRD13C AP3D1 AQP11 ATG10 CHM CLU EXOC4 GCC2 GET4 GGA3 GNPTAB GOLGA7 GOLPH3L HACL1 HERPUD1 HGS HSPA5 HSPA8 IGF2R LAPTM5 LOC100858626 LOC100858962 LOC107049500 LONP2
M6PR MAN1A1 MICALL1 MON1A MYO1C NACAD NBR1 NCF1C NEDD4 PEX1 PEX16 PEX6 PIK3R4 RAB3IP RAB7A RABGGTB RN7SL1 RTP2 SCARB2 SEC61A1 SEC61A2 SEC62 SEC63 SGTB SNX16
SPCS3 SQSTM1 SRP14 SRP19 SRP54 SRP68 SRP72 SRP9 SRPRA SRPRB SSR3 TRAM1L1 VPS37A VPS37B VPS37C VPS37D VPS41 VPS4A VPS53 VPS54 VPS8 ZDHHC1 ZDHHC12 ZDHHC14 ZDHHC15
ZDHHC18 ZDHHC2 ZDHHC22 ZDHHC23 ZDHHC4 ZDHHC7 ZDHHC9 ZFAND2A ZFAND6 ZFYVE16

GO term: protein targeting
The process of targeting specific proteins to particular regions of the cell, typically membrane-bounded subcellular organelles. Usually requires an organelle specific protein sequence motif.
Identifier: GO:0006605
Parent terms: is a establishment of protein localization
Child terms with annotated genes: protein targeting to membrane (46); protein targeting to vacuole (31); protein targeting to peroxisome (7); protein targeting to ER (27); protein targeting to Golgi apparatus (2)
